# D-amino-acid dehydrogenase activity

Organism: Rattus norvegicus
Source: Gene Ontology annotations
Aspect: molecular function
Evidence codes: IEA electronic annotation; ISO sequence orthology

Catalysis of the reaction: a D-alpha-amino acid + a quinone + H2O = a 2-oxocarboxylate + a quinol + NH4+.

Genes annotated directly (1):
- Dao (D-amino-acid oxidase): enables, IEA; ISO

Identifier: GO:0008718
Synonyms: D-amino-acid:(acceptor) oxidoreductase (deaminating); D-amino-acid:acceptor oxidoreductase (deaminating)
Parent terms: is a oxidoreductase activity, acting on the CH-NH2 group of donors
